Organism: Homo sapiens
Source: DisGeNET, all sources
Class: Neoplastic Process

Score 0.1 to 0.3 (8):
- BCL2 (BCL2 apoptosis regulator)
- CD38 (CD38 molecule)
- SSX1 (SSX family member 1)
- SSX2 (SSX family member 2)
- SS18 (SS18 subunit of BAF chromatin remodeling complex)
- SYT1 (synaptotagmin 1)
- TLE1 (TLE family member 1, transcriptional corepressor)
- SSX2B (SSX family member 2B)

Score below 0.1, mostly text-mined (190):
CTAG1B, CTNNB1, CTAG1A, ERBB2, EWSR1, SMARCB1, CD99, BCOR, CCND1, CD34, EZH2, KIT, MET, TP53, VEGFA, PROM1, HEATR3, CDH1, CDKN2A, EGFR, FOXM1, HGF, IGF1, IGF1R, MDM2,
PDGFRA, SSX4, SS18L1, ATF2, MKI67, OAT, PAX3, MAPK1, MAPK3, CXCL12, SOX2, SOX10, VIM, PAX8, CXCR4, BANF1, HDAC9, FZD10, PRAME, CD274, ZNF654, ANKRD36B, SHCBP1, ALK, APC,
ATRX, BIK, CD68, CDK4, CDK9, CDKN1A, CDKN1B, CDKN3, CRK, MAPK14, DUSP6, EGR1, ELF3, ELK1, ENO2, EP300, EPHB2, ETFA, FGFR2, FOXO1, FOLH1, GSK3B, HLA-A, HLA-C, HMGA1,
IFNG, IGF2, IL1A, IL1B, IL6, INHA, KRT7, MAGEA1, MAGEA4, MB, MMP2, MMP9, MMP14, ABCC1, MUC1, MYCN, NEDD4, NKX2-2, NME1, YBX1, TBC1D25, PAX2, PAX7, PCNA, PDCD1,
ABCB1, PIK3CA, PIK3CB, PIK3CD, PIK3CG, PLK1, MED1, MAPK8, MAP2K7, PTEN, PTGS2, RAC1, RBBP8, RPL34, S100A4, SALL2, SAI1, TSPAN31, SLC3A1, SLC12A3, SMARCA1, SMARCA2, SMN1, SMN2, SRC,
STAT3, STAT6, SYCP1, SYP, ADAM17, TAGLN, TAP1, TAFAZZIN, TRBV20OR9-2, TGFB1, THAS, TNF, EZR, AIMP2, NR4A3, MLLT10, HMGA2, HBHR, NCOA3, AXIN2, SNAP23, MBD2, USP6, REPS2, VAMP3,
GRAP2, PIEZO1, GINS1, CIB1, AHSA1, HPSE, RASSF1, SIRT2, PPRC1, CIC, SIRT1, KCNH4, SMUG1, RNF19A, NGDN, POLDIP2, NUPR1, FLVCR1, SS18L2, PIAS4, FXYD5, NANS, SLC12A9, KIDINS220, MIB1,
PRM3, RASAL3, BRD9, LBH, KDM2B, CCNB3, KCNH8, PWWP3B, KLHL34, MIR145, MIR17, MIR183, MIR206, MIR92B, MIR761

Disease: Childhood Synovial Sarcoma
UMLS: C0279982
